microRNA set: Back
Species: Mus musculus
Database: miEAA, miRWalk Organs mature

microRNAs (3):
- mmu-miR-122-5p
- mmu-miR-137-3p
- mmu-miR-214-3p
